LINC02314
Homo sapiens, Enrichr library lncHUB lncRNA Co-Expression

Set type: genes whose expression correlates most with the named gene across public RNA-seq samples
Resource: https://amp.pharm.mssm.edu/lnchub/

Genes (100):
ACSBG2, ACTL7A, ACTL7B, ACTL9, ACTRT2, ADAM30, AKAP4, ANKRD7, BIRC3, BOD1L2, BPIFA3, C10orf53, C10orf62, C16orf78, C16orf82, C20orf173, CAB39, CAPZA3, CATSPERZ, CCDC42, CCDC54, CCDC70, CCT8L2, CD226, CD80,
CETN1, CIMIP4, CMTM2, CYLC2, DCBLD2, DDX60L, DNAJB8, EPPIN, EPPIN-WFDC6, ERO1A, FAM24A, FAM47B, FNDC3B, FPR2, FSCB, GARIN3, GK2, H1-7, HMGB4, IQCF2, IQCF3, IRGC, KIF2B, LELP1, NABP1,
NOTCH2NLA, ODF1, OOSP2, OR13H1, P3R3URF, PAPOLB, PDHA2, PGK2, PHF7, POM121L12, POU5F2, PPP3R2, PRKACG, PRM1, PRM2, PRM3, PRR30, RNF151, SAXO1, SCP2D1, SEPTIN12, SMCP, SPATA16, SPATA19, SPATA3,
SPEM1, SPEM2, SPINT4, SPPL2C, SSMEM1, SUN5, TAS2R30, TAS2R46, TEX38, TEX44, TEX51, TKTL2, TLR2, TMCO5A, TNP2, TPD52L3, TSACC, TSSK1B, TYW5, UBQLN3, VMP1, WFDC13, ZBED6, ZNRF4, ZPBP
